Disease: intrinsic asthma
Species: Rattus norvegicus
Database: Rat Genome Database disease ontology annotations
Description: A chronic asthma that is triggered by factors not attributable to allergies.
Identifier: DOID:9360
Synonyms: non-atopic asthma
Parent terms: is a chronic asthma
Child terms with annotated genes: environmentally induced asthma (23); exercise-induced bronchoconstriction (6); aspirin-induced respiratory disease (27)
Evidence codes: ISO sequence orthology

Genes annotated directly (4):
- Chit1 (chitinase 1): ISO PMID:20090309
- Pkdcc (protein kinase domain containing, cytoplasmic): severity, ISO PMID:24407380
- Pcdh1 (protocadherin 1): ISO PMID:23050600
- Dennd1b (DENN domain containing 1B): ISO PMID:28668455

Further genes annotated to more specific terms (52):
- Cacng6 (calcium voltage-gated channel auxiliary subunit gamma 6)
- Fancc (FA complementation group C)
- Ptger3 (prostaglandin E receptor 3)
- Hspa1a (heat shock protein family A (Hsp70) member 1A)
- Ptgs1 (prostaglandin-endoperoxide synthase 1)
- Tacr1 (tachykinin receptor 1)
- Tnf (tumor necrosis factor)
- Ms4a2 (membrane spanning 4-domains A2)
- Tenm3 (teneurin transmembrane protein 3)
- RT1-Ba (RT1 class II, locus Ba)
- Trpv1 (transient receptor potential cation channel, subfamily V, member 1)
- Herc2 (HECT and RLD domain containing E3 ubiquitin protein ligase 2)
- Ptgdr2 (prostaglandin D2 receptor 2)
- Ptger2 (prostaglandin E receptor 2)
- Tgfb1 (transforming growth factor, beta 1)
- Ccl5 (C-C motif chemokine ligand 5)
- Prkd1 (protein kinase D1)
- Cdh17 (cadherin 17)
- Tbx21 (T-box transcription factor 21)
- RT1-Bb (RT1 class II, locus Bb)
- RT1-DOa (RT1 class II, locus DOa)
- Hspa1b (heat shock protein family A (Hsp70) member 1B)
- Dnah11 (dynein, axonemal, heavy chain 11)
- Ager (advanced glycosylation end product-specific receptor)
- Postn (periostin)
- RT1-A2 (RT1 class Ia, locus A2)
- Ccr3 (C-C motif chemokine receptor 3)
- Il13 (interleukin 13)
- Tbxa2r (thromboxane A2 receptor)
- Tac1 (tachykinin, precursor 1)
- RT1-Hb-ps1 (RT1 class II, locus Hb, pseudogene 1)
- Spink5 (serine peptidase inhibitor, Kazal type 5)
- Ngf (nerve growth factor)
- Cysltr2 (cysteinyl leukotriene receptor 2)
- Ctnna3 (catenin alpha 3)
- Slc2a10 (solute carrier family 2 member 10)
- Ptgir (prostaglandin I2 receptor)
- RT1-B (RT1 class II, locus B)
- Pla2g4a (phospholipase A2 group 4A)
- Il4 (interleukin 4)
- Nos2 (nitric oxide synthase 2)
- Alox5 (arachidonate 5-lipoxygenase)
- Trpa1 (transient receptor potential cation channel, subfamily A, member 1)
- RT1-Db1 (RT1 class II, locus Db1)
- Ptgs2 (prostaglandin-endoperoxide synthase 2)
- Ptger4 (prostaglandin E receptor 4)
- Tap2 (transporter 2, ATP binding cassette subfamily B member)
- RT1-S3 (RT1 class Ib, locus S3)
- Gc (vitamin D binding protein)
- Cysltr1 (cysteinyl leukotriene receptor 1)
- Prkca (protein kinase C, alpha)
- Ltc4s (leukotriene C4 synthase)
